NCS-356
Homo sapiens, Probes & Drugs

Targets (4):
- AMPC: biochemical pActivity 5.25
- APEX1 (apurinic/apyrimidinic endodeoxyribonuclease 1): biochemical pActivity 4.8
- FFP: biochemical pActivity 6.9
- TGR: biochemical pActivity 4.6
